Transcription factor: MLXIP (MLX interacting protein)
Species: Homo sapiens
Database: ChEA3 tissue library, endocrine glands
Content: genes co-expressed with the factor in samples of this tissue

Co-expressed genes (300):
TSC2, D2HGDH, FCSK, INPPL1, SBF1, NCOR2, KMT2D, TXNDC15, PAN2, ECHDC2, IQCN, MIB2, ACAD10, GGA1, CCDC57, TPCN1, SRRM2, FAAH, SH2B1, USP20, IFT140, ABCA2, TOM1L2, AKT2, PHF12,
SLC25A42, BAHCC1, OBSL1, LRRC75B, TNRC18, ZMIZ2, SETD1B, RP4-816N1.8, TSPOAP1, ZFP36L2, MBD6, TMEM50B, ARVCF, PNPLA7, CSGALNACT1, PPIL2, CACNA1I, CYP2D6, ZMIZ1, KCTD10, SMOC2, TUBGCP6, CCNO, CIRBP, CDK5RAP3,
GRIN2C, GAK, PKMP3, FHIP2B, CCDC188, SLC26A4, PRPF40B, PCNX3, NOXA1, MMP15, SNRNP70, RERE, ATN1, WDR6, PRR12, IFT172, KIT, UBTF, RECQL5, SGSM2, UNK, KLK4, NPIPA1, USP40, ZNF862,
COL23A1, FHDC1, RRBP1, PAX8, PRKRIP1, HSD17B3, KDM4B, PRDM16, HOOK2, C16orf89, OR6R1P, TSHZ3, TMEM161A, METTL25B, CAMK2B, ZBTB4, MAN2C1, GBA2, ENGASE, FAM167A, SORBS2, NISCH, PLEKHH1, FBF1, MYLIP,
MTCH1, KSR1, TLE5, SPATA20, ADGRL1, SLC38A10, INPP5J, EML3, MBTPS1, CABIN1, EPB41L4B, GGT7, ENPP5, NPIPB5, LRCH4, AC138969.4, PBX4, UPF3A, ERMARD, SAP25, BMP7, PIGQ, CREB3L2, C3orf18, C22orf46P,
ZNF512B, PPP1R12C, PPARD, LENG8, PPP6R2, AC078899.1, SPPL2B, POLL, POGZ, STX16, HSF4, RP4-669P10.19, KLHL22, CSNK1D, RAB11FIP3, CDH16, TMEM259, FHIP1B, NPEPL1, MAPK8IP3, CLCNKB, HIRA, SLC5A5, SUPT5H, RNF135,
CUL9, NPIPB3, PILRB, CYTH2, ZNF76, RUSF1, ARHGAP33, CALCOCO2, TBCD, SLCO2A1, CIC, BMPR1A, ROBO4, TSPYL2, AHDC1, ID4, GSE1, RTEL1-TNFRSF6B, HDAC6, MXD4, SUGP2, AGPAT3, LARP1, ABCA3, PRDM11,
SLC35E2B, LIMS2, ADCY4, ANXA9, RP4-669L17.8, STK11IP, RTEL1, CBX7, BMP8B, GALNT18, SLC9A3, TMEM198B, HID1, AC255361.1, DPY19L2, UCKL1, CELSR2, ADAMTS10, SHANK3, MYO15B, RIOX2, KDM2B, NFIC, QRICH2, ANO7L1,
TRIM66, SNTA1, AKAP17A, ADM2, ZNF10, NEK9, MCF2L, IZUMO4, SMARCC2, REEP5, GNA14, TP73, SLC16A8, TXNDC11, CFAP410, CUX2, SAFB2, SLC25A29, RP11-694I15.7, MATN2, RP11-231C14.4, CYP27B1, ZNF875, DMKN, SF1,
HHAT, FGF17, SYNDIG1, JMJD7-PLA2G4B, PHC1, USP11, PHF1, ULK1, STMN3, CXXC1, AIF1L, SIDT2, RAB11B, KLHL3, AAK1, FAHD2A, MAFIP, ZMAT4, ZSCAN18, TNFRSF11B, MUM1, AVIL, ACOX2, TAPBPL, ZER1,
HIP1R, CORO6, NINL, GORASP1, PRKX, KCTD15, ADGRG1, LPCAT2, TAF1C, ABO, CRTC1, DYNLRB2, ZZEF1, SYNGAP1, KIF12, VPS39, ZNF444, FRS3, ZNF775, TAOK2, ARFGAP1, OGDHL, LEMD2, HPS4, RGL3,
PRAG1, DTX1, NCOA6, RABL2B, RSPH6A, HDAC7, RGL2, TXNL1, TPO, PGF, STK25, INHBC, ZSCAN1, MPPE1, CD24, ALDH1A1, TMEM255B, LRRC2, DIO1, FOXE1, PRPSAP1, SH3GLB2, ATG16L2, TMED4, ADIG
